EIF2S2
Homo sapiens, miEAA, NPInter mature

microRNAs (7):
hsa-miR-1226-3p, hsa-miR-147a, hsa-miR-2054, hsa-miR-3157-5p, hsa-miR-4259, hsa-miR-486-3p, hsa-miR-938
